Organism: Homo sapiens
Source: Harmonizome dataset GWAS Catalog SNP-Phenotype Associations
Set type: phenotype
Association: gene-phenotype associations by manual GWAS curation
Measurement: genetic association by data aggregation from genome-wide association and other genetic association studies

Genes (436):
ACKR1, CCR3, ABO, WHRN, TSEN34, ZPR1, MATK, FTO, MTNR1B, RASGEF1A, ARHGAP11A, TMEM229B, COL4A1, GCH1, CHRNA3, GREB1, MPRIP, PCSK2, KLKB1, MOXD1, CDH4, LINC00917, PATJ, ZNF446, UGT2B7,
NBEAL1, RABL3, ACKR2, FAM185BP, ANO10, C8orf34, AGMO, MDGA2, UMODL1, TWIST1, TENM4, AUTS2, HBBP1, RSU1, PYROXD2, GPC6, GPC5, LOC100129620, TAFA2, SEMA5A, SGCZ, CAMK2A, ERBB3, DCC, CACNA2D1,
ATAD2B, CAMK1D, MVB12B, LOC101927712, C16orf96, ACMSD, ITPR1, CSMD1, LOC146513, RICTOR, SPOCK3, LOC101927414, WDPCP, PRM1, SLC29A3, CLEC16A, FBXL7, KMO, SPTB, IGSF9B, TUBGCP6, PAK6, ARHGEF3, PLEKHS1, SERPINA12,
ICA1, NAP1L1, BMP2, PPP1R12B, SLC4A1, CCDC33, CACNB2, NMNAT2, DAPL1, SIPA1L1, SLC22A23, CEP72, LOC100506457, CHL1, SHANK2, DYNC1I1, C2CD4C, IFI16, MBOAT1, RTN4R, TMEM82, MYO3B, MAPK15, PVALB, RBFOX1,
UMAD1, ALLC, CSAD, DCTD, B3GALT1, TMC2, MYO10, LOC101928387, ZC3H4, MXD3, RNF2, SHISA6, RYR2, AP4B1, NRF1, FGGY, ASTN2, LINC00907, TSBP1, ADCY5, TMEM178A, EXT1, AATF, CDHR3, FUT2,
LOC102723834, SRSF10, EPHA6, SNRPN, SRP14-DT, NOX5, IL1RN, PKD2L1, PLEKHG1, FSIP1, SPAG16, CPEB4, GLRX5, BTBD8, PDE4D, LINGO2, PKNOX2, ARPC2, NAALADL2, NTM, SLC36A4, DENND3, BACH2, RHPN2, TRAPPC9,
WDR59, SLC8A1, DOCK8, SYT1, UBXN2A, FLJ45872, SAMD4A, ANO2, MAGI2, EEPD1, MYO16, PLGRKT, DMRT1, ADCYAP1, KBTBD11, CRCT1, HMOX1, TFPT, SLC25A48, LRFN2, PKP2, PKHD1L1, CYP2E1, LOC284395, NIPSNAP3B,
POM121C, COLEC12, RPS6KB1, S100P, ARHGEF10L, CPVL, SORCS2, CCDC27, NCKAP1L, TACC2, ESR1, NUP153, SAMD13, XDH, ASIC2, LOC101929551, PPM1H, ORC3, PBX4, NIBAN1, SLC28A3, CBS, IMPDH1P5, CPT1A, DLC1,
PDZD2, GTF2B, CELF2, DEUP1, ZBTB46, EHF, CFAP299, PRSS52P, OTUD7B, UBXN11, LAYN, SORBS1, EBF1, ADSS2, FBXO47, GPR141, NACC1, SMYD3, MYO15A, LOC286238, TM9SF2, UBE3A, PSD3, SLMAP, PPARGC1B,
ACBD7, ZNF536, TPTE2P1, DSTYK, ARHGAP24, STON2, CARD9, CA8, HR, EFNA1, ZNF585B, LOC101929755, IFNGR2, AK8, CEP152, LOC102724618, RIN2, CLYBL, LHPP, MYO3A, CRYL1, HDAC7, LOC101927078, RAD51B, UNC5C,
DCLK1, FARP1, PANK4, NPM2, CRYBG2, SRL, LOC101927284, TPGS2, TMOD1, GABRB1, TSC2, WDR11-DT, RFC5, ABCC9, BRAT1, DPYSL5, RHOT1, LRRC7, TREX1, FCSK, KLHL31, COL23A1, POLD1, ANKAR, FAM209B,
KLRK1-AS1, TRAPPC12, ELAVL4, EVA1A, KIF6, PHTF2, ECE1, LOC101927580, SAMD4B, LOC150935, PKN3, ANKRD16, NDUFA8, STAG3L5P-PVRIG2P-PILRB, GALNT13, TGFBRAP1, TEX35, SP110, HECW1, RADIL, CELA1, CADM1, HMBOX1, CC2D2A, EDEM3,
PTCHD3P2, SLIT1, LOC101929492, TBL2, ABLIM1, LINC00841, NIPBL, TPRN, HDAC9, BICD1, TMEM45B, B3GAT2, LOC100289045, FAM110A, UBTD1, ENTREP2, MPP7, LOC101928436, ATP8B3, PTPRD, ADORA3, RNFT2, PRKG1, GLB1L3, PCF11,
BICC1, LOC101927587, GSG1L, JDP2, SLC25A2, NAV2, ILF3, KCNN3, BCAS3, ANKS1B, ANKS1A, STARD4-AS1, LGALS17A, MIR924HG, MYB, TMEM18, ODAD2, MACROD2, IPMK, PTPRN2, NAV1, MTUS2, TMED9, VSIG10, GRID2,
LINC01258, MALRD1, PAK5, NCEH1, PPIAP33, UNC13A, LOC284930, KPNA3, LEMD2, KCNB1, MRPS22, RAB17, LOC101927460, NXPH1, SLC30A8, GRIA1, CDKAL1, NLRP8, RASEF, TTLL7, DCP1B, KIRREL1, CHRM3, ETS1, DLG2,
TIMP2, CDH2, LOC102724566, SQOR, STIM2, ECT2, DDX60L, NOX4, SLCO3A1, PHACTR2, CTNNA3, SLC6A5, FHDC1, CFAP77, KCNIP4, LOC102723654, FYB2, SCRN1, CREBBP, METTL15, SPECC1, FLJ33534, LRIF1, RLN3, LPP,
ADGRV1, TBXAS1, MYO1B, CCDC69, TCFL5, LOC101928978, CUL9, CD46, LOC642846, NOS1AP, PLPPR5, TRPC4, TRABD2B, LOC101927351, CNTNAP2, MANCR, KDM8, CYB561D1, LOC102724960, HPSE2, PUM3, ITGBL1, ZNF470, LMTK1, RBBP6,
AFAP1L1, PLEKHG6, PIP4K2A, CEP85, BDP1, GMDS, SEMA3A, SERPING1, RGS7, LOC101928516, OR5T3

Set: Obesity-related traits
disease cluster belonging to disease group metabolic (Genetic Association Database)
Link: https://www.ebi.ac.uk/gwas/search?query=Obesity-related traits
